Organism: Rattus norvegicus
Source: Rat Genome Database disease ontology annotations
Evidence codes: IAGP association of genotype and phenotype; IDA direct assay; IEP expression pattern; IMP mutant phenotype; ISO sequence orthology

Genes annotated directly (30):
- Ddx3x (DEAD-box helicase 3, X-linked): ameliorates, ISO PMID:25918862
- Vegfa (vascular endothelial growth factor A): disease progression, ISO PMID:15289890
- Mt1a (metallothionein 1a): ISO from CTD PMID:16543248
- Krt14 (keratin 14): ISO from CTD PMID:16543248
- Ager (advanced glycosylation end product-specific receptor): treatment, IDA PMID:17374970
- Ptgs2 (prostaglandin-endoperoxide synthase 2): ISO from CTD PMID:16543248
- Aqp3 (aquaporin 3 (Gill blood group)): ISO from CTD PMID:21401805
- Ogg1 (8-oxoguanine DNA glycosylase): ISO PMID:19789535
- Cdkn1a (cyclin-dependent kinase inhibitor 1A): disease progression, ISO PMID:11488071
- Cdkn2b (cyclin-dependent kinase inhibitor 2B): IAGP PMID:16527513
- Terc (telomerase RNA component): ISO from CTD PMID:16051514
- Mir155 (microRNA 155): ISO PMID:30617160
- Stat3 (signal transducer and activator of transcription 3): ISO PMID:17169602 | disease progression, ISO PMID:22302289
- Cryab (crystallin, alpha B): ISO from CTD PMID:19840781
- Fgfr3 (fibroblast growth factor receptor 3): severity, ISO PMID:30061236
- Mir222 (microRNA 222): ISO from CTD PMID:19487542
- Igf1 (insulin-like growth factor 1): ISO PMID:8493451
- Bcl2 (BCL2, apoptosis regulator): IEP PMID:12167434
- Junb (JunB proto-oncogene, AP-1 transcription factor subunit): IEP PMID:14674993
- Tyms (thymidylate synthetase): ISO from CTD PMID:16280240
- Tnf (tumor necrosis factor): ISO PMID:14747060; ISO PMID:21397550
- Rictor (RPTOR independent companion of MTOR, complex 2): disease progression, ISO PMID:25749387
- Tp53 (tumor protein p53): IEP PMID:9485768; IMP PMID:12167434; ISO from CTD PMID:16543248; 1 more
- Hras (HRas proto-oncogene, GTPase): ISO from CTD PMID:20043093 | susceptibility, ISO PMID:20043093
- Cdkn2a (cyclin-dependent kinase inhibitor 2A): IAGP PMID:16527513; IAGP PMID:17091472 | severity, IEP PMID:18804414
- Sod2 (superoxide dismutase 2): ISO from CTD PMID:20618948; ISO PMID:20618948
- Fos (Fos proto-oncogene, AP-1 transcription factor subunit): IEP PMID:14674993
- Tlr5 (toll-like receptor 5): ISO PMID:23287987
- Hspb1 (heat shock protein family B (small) member 1): ISO from CTD PMID:19840781
- Vegfc (vascular endothelial growth factor C): disease progression, ISO PMID:15289890

Further genes annotated to more specific terms (42):
Slc7a11, Jak3, Slc7a5, Egfr, Ccnd1, Bub1b, Il1rl1, Gja1, Kdr, Jund, Il2, Erbb3, Birc2, Map2k4, Hgf, Fubp1, Fosl2, Fancf, Adipoq, Slc1a5, Mtus1, Met, Il10, Fosb, Ada,
Ifng, Cav2, Fanci, Sox2, Il33, Jun, Fosl1, Fancg, Wdpcp, Mmp9, Slc3a2, Brinp3, Fancm, Fancc, Fancb, Erbb4, Fancl

Disease: Tongue Neoplasms
Tumors or cancer of the TONGUE.
Identifier: DOID:9005873
Synonyms: tongue neoplasm; tongue neoplasms
Parent terms: is a tongue disease; is a Mouth Neoplasms
Child terms with annotated genes: congenital heart defects, hamartomas of tongue, and polysyndactyly (1); tongue cancer (46)
